Transcription factor: ZNF292 (zinc finger protein 292)
Species: Homo sapiens
Database: ChEA3 tissue library, endocrine glands
Content: genes co-expressed with the factor in samples of this tissue

Co-expressed genes (300):
RP11-393I2.2, TRPM7, RP11-767N6.2, RLF, POU5F1P4, DDX6, POU2F1, TEX10, MYSM1, RASAL2, UBR4, RBM15, RC3H1, TET2, ADAM20, ZBED6, ATG14, NUFIP2, KLHL24, ZNF654, ZFYVE26, AP004290.1, UBXN7, ASH1L, AP004289.1,
TATDN1P1, GEM, RP11-392O18.2, HMGB1P14, LCORL, TCF24, RB1CC1, ATP8A2P2, ARL5B, CCNT1, AC007279.2, MARK2P8, ZNF207, SBNO1, SRP72P2, NEMP1, CTD-2540L5.9, RPL12P24, PUM1, CHD2, SAMD8, RP3-522J7.5, SMG1, RP11-201O14.1, GAPVD1,
RP11-157K17.5, DIP2B, NUP58, SON, ADNP2, KLHL11, CCNT2, MFAP3, FERP1, TSC1, CLTC, LIN54, PLD6, KYAT1, MTND4P32, CELF1, KPNA4, TMEM38B, RP11-345I18.4, MAP3K19, RP11-737O24.3, CBX5P1, NPM1P26, TET3, ZBTB11,
FBXW7, TNKS2, SKIL, RP11-18B3.3, ZNF441, SRFBP1, HEXB, CTBP2P8, MXD1, RBM27, RAPGEF6, HRH1, ZNF35, ERBIN, MTND5P26, SNAPC1, WDR26, KDM6A, CHRM4, LPIN2, AC006539.3, TMPRSS15, TAS2R18P, ANKRD17, RP11-18B3.2,
HMGB1P7, RPL23AP30, MTCYBP32, RP11-456P18.2, LIN7C, AGFG1, ZNF317, M6PR, TYRO3P, RP11-397P13.6, MKLN1, RP11-192M23.1, ARL8B, AC004945.1, ZMYND19P1, ELL, SPAG9, MTND4P15, RP11-420A21.1, NFAT5, NEU1, LPP, CHD1, GATAD2B, ATP6V1B2,
RP11-474L11.5, SEC61A2, ZBTB40, WDR49, GCNT7, AC092641.2, MORC3, RP11-45M22.4, CTD-2522E6.4, CCDC83, RRAGD, NOC3L, USP32, RP4-814D15.1, RAB3GAP2, RPL7AP65, RLIM, AP5Z1, PSMA2P1, RP11-635N19.2, PRDX3P3, JMJD1C, RP3-521E19.3, CBX3P5, PPM1D,
OSTM1, CBL, RP11-114M5.1, ATP13A3, PTAR1, SIRT1, SAMD11P1, RP11-225N10.3, RP11-123N4.4, CREBRF, MIPEPP1, RPL21P121, ZNF484, ZNF322P1, ZNF644, CNTRL, FOXN2, UBE2W, ZNF878, TAF2, PPP1R15A, PHB1P12, ZSCAN20, BLZF1, AL590235.1,
RP11-63K6.1, RP11-205A8.3, LATS2, GAS2L3, DMRTA1, UAP1L1, RP11-575G13.2, RP11-544O24.2, ARHGAP5, TMBIM6, RC3H2, LINS1, ZC3H11A, UBR5, KANSL1, LEMD3, FHIP1A, HECTD2, AC006355.3, CTD-2410N18.5, RP11-1070B7.3, LHX4, ADAM21, REV3L, SCAF8,
OCLM, NPAT, UTP20, TAF9, RP11-529H22.1, MED13, ARHGAP12, GTF2H1, LZTFL1, OGA, RP11-101O6.2, RNF114, SWT1, MTCO3P19, REST, ALKBH1, ZNF782, QSOX2, WASHC4, BRAF, DDX18P1, ZBTB34, ATP6V0D1, PPP1R12A, CCDC186,
MTCO2P19, OVGP1, ZNF670, RALGAPA1P1, PDE12, CKS1BP3, ZFYVE1, COX6A1P2, ZNF695, VPS41, TAS2R50, FRYL, ATP6V1C1, RP11-673D15.9, GAD2, RP11-417N10.3, NUP153, ATF6, ZKSCAN8, RP1-37M3.8, ZBTB6, ARIH1, VAPA, FBXO28, DLX2,
RBM24, FUBP1, APOBEC4, MTATP6P19, SCYL2, ZNF805, RPS26P6, SLC23A1, MOSPD2, RAD17P2, OGFOD1P1, LY96, PEAK1, ZNF44, UHMK1, TAS2R20, CTDSPL2, SENP1, TUT7, ZSWIM6, LAMP2, SLC7A5P2, CD160, ZNF300, KIDINS220,
RP11-14I17.1, ZNF800, ZNF281, BDP1, EAF1, SNX30, AFF4, TAF5, SLC43A1, CEP162, B3GNT5, GLA, MOB1A, FNIP1, TRAPPC8, RP11-718B12.5, FLCN, KDM5B, TAS2R63P, PWWP2A, UBE4A, AC010240.2, VMA21, SPTLC1P1, PANK3
